GO term: regulation of osteoclast development
Species: Mus musculus
Database: Gene Ontology annotations
Description: Any process that modulates the frequency, rate or extent of osteoclast development.
Identifier: GO:2001204
Synonyms: regulation of osteoclast cell development
Parent terms: is a regulation of hemopoiesis
Regulates: regulates osteoclast development
Child terms with annotated genes: negative regulation of osteoclast development (5); positive regulation of osteoclast development (5)
Aspect: biological process
Evidence codes: IEA electronic annotation; IGI genetic interaction; IMP mutant phenotype; ISO sequence orthology; ISS sequence or structural similarity

Genes annotated directly (3):
- Tyrobp (TYRO protein tyrosine kinase binding protein): acts upstream of or within, IGI with Siglec15 PMID:22451653
- Siglec15 (sialic acid binding Ig-like lectin 15): acts upstream of or within, IGI with Tyrobp PMID:22451653; IMP PMID:22451653
- Notch2 (notch 2): involved in, ISS; IEA; ISO

Further genes annotated to more specific terms (9):
- Fbn1 (fibrillin 1)
- Tjp2 (tight junction protein 2)
- Tnfsf11 (tumor necrosis factor (ligand) superfamily, member 11)
- Gpr68 (G protein-coupled receptor 68)
- Ninj1 (ninjurin 1)
- Cldn18 (claudin 18)
- Slc9b2 (solute carrier family 9, subfamily B (NHA2, cation proton antiporter 2), member 2)
- Fbxw7 (F-box and WD-40 domain protein 7)
- Ltf (lactotransferrin)
